HDAC2 (histone deacetylase 2) (part 9 of 10)
Homo sapiens, GTRD 20.06

Method: at least one ChIP-seq meta-cluster of the factor in the promoter, -1000 to +100 bp from the transcription start site

Bound genes, continued:
SMYD2, AC080038.2, SSU72, OPHN1, IKZF2, CHST11, APEX1, TMEM245, PCDHA2, WDR5B, HSPB2, PLCD4, ENSG00000268784, MRPL19, RPS23P10, RABL2B, NSMF, RPS3AP8, ENSG00000232882, ENSG00000254536, PRRT4, PIM1, ENSG00000259515, MIR205HG, ALPK1,
AC110285.4, KMT2D, CYP3A43, AC009570.1, KDR, DRC5, AL049541.1, AL359091.3, MSC-AS1, UXT, ENSG00000256282, APBA2, TXLNG, CENPBD1P, DYNC1LI2-DT, PHOX2B, SPTA1, PLEKHH2, ZNF782, LGR6, ENSG00000237685, ZNF212, ANAPC13, ENSG00000248238, UNC119B,
AC090409.2, CCNQ, LINC01210, SBNO1, ABCC5-AS1, NEDD8-MDP1, NCOA4, ENTR1, RPL19, MIR325HG, TENM4-AS1, ZNF17, LAMP2, MIR302A, GDPD5, GRK5-AS1, REL-DT, PRR14L, RN7SL149P, CRELD2, DLX5, SLC11A2, MIR27B, IL1RN, AC022405.1,
TMEM229B, PMF1, ENSG00000272381, CYP4F22, TRBV18, TRIM74, PFKM, AC073957.1, SACK1A, ENSG00000271938, LINC00850, ENSG00000280537, FUT5, ENSG00000283162, NT5C2, RPS9P3, RSPH6A, MAT2B, WDR62, RAD50, MIR543, IFNLR1, TRMT10B, SEC24B, LINC01870,
ENSG00000250645, MBTPS1, FNDC7, NSUN7, AC095057.2, MSX1, AP002815.1, TNP1, CDK9, AL589765.2, ENSG00000258935, HSD17B4, PLEKHM1, DYNC2H1, AC126696.1, ENSG00000250966, CAV2, DDX47, MAP3K11, HOXB6, AC019197.1, ENSG00000235159, CALCB, TAS2R2, NEO1,
ENSG00000279455, TOP3A, BRD9, EPHA10, AP002856.2, RPL5P7, ENSG00000204933, SF3B1, IKZF3, SPTSSB, TCFL5, HOXA7, TTC22, LRGUK, DNAH6, XTBD1, ENSG00000196593, ENSG00000243440, MVB12B, LUCAT1, PHACTR2, ENSG00000250667, CTR9, NHEJ1, GSDMA,
BOLL, MIR3074, CHD5, ZSWIM2, BANCR, SAMD12, ENSG00000250979, ENSG00000231770, MIR186, LINC02971, LOC105375623, LOC100422549, PUS3, CCM2L, RAB27A, ALOX5, MIR6740, PLEKHM2, EMILIN1, LOC100287290, ENSG00000233547, ENSG00000262304, ENSG00000267282, IL2RB, DDX54,
ORAI3, ENSG00000255900, CBR1, CRYBB1, ENSG00000280394, NUMBL, DSCAML1, C3orf85, AL021937.4, TRAC, TSEN2, ZBTB7A, NCMAP, FASTKD5, KRTAP12-1, CLK2, AP5M1, LYST, WBP11, DCUN1D2, NT5DC1, STARD4-AS1, ENSG00000255122, ENSG00000235415, LITAF,
SFTA2, SPSB4, ZNF677, VEGFA, CYB5D1, CYTH1, ENSG00000237141, ZNF250, ENSG00000279300, ENSG00000271538, MIR7973-1, SLC39A13, ENSG00000235432, IGF2BP2-AS1, RBM15-AS1, RCC1, LINC00424, ELOA-AS1, B3GALNT2, MIR4458HG, HYPK, ENSG00000269403, ENSG00000229289, SH3GL3, SLC27A2,
AC007405.3, MTDH, GPR153, ZFP69, RNU6-1219P, ENSG00000276229, NID2, MIR4674, LOC105370532, AC073896.4, ST20, C2orf80, VPS72, AC100797.1, ENSG00000133961, FBH1, CASTOR3P, ATXN7L1, AIG1, LINC01124, TPD52L1, ENSG00000262772, AC012456.2, LPXN, ENSG00000257332,
AS3MT, PTCH1, AC008525.2, AC022929.2, NCS1, FMNL3, AL583810.1, ENSG00000283084, AC027243.1, LRRC52, AC073626.1, BPNT1, ENSG00000247317, RAMP2, C8orf34-AS1, DDX10, ENSG00000236318, UBE2E2-DT, ENSG00000238021, ENSG00000244036, MYBPC3, ARHGEF17, TMEM131L, ENSG00000269107, RETREG2,
AL157371.1, HOPX, NEUROD4, KLHL11, ATP11A, VSTM2L, ENSG00000232630, BUD31, ZNF177, ENSG00000248740, CHST7, IK, SREK1, AL008726.1, ENSG00000270865, DNASE1L2, MYL10, ELAC2, ENSG00000253258, ENSG00000226856, ENSG00000282278, PTTG1, TNFRSF11B, SOS2, NMNAT2,
DPH6, TMEM62, JUP, AC093627.3, APBA1, PSIP1, ENSG00000280035, UNCX, ENSG00000273299, ENSG00000280351, KCTD10, AC010319.3, MTFR2, PPM1E, DLG1-AS1, ABTB3, ZNF396, CTSW, ENSG00000223797, GPR139, LINC02880, POLA1, DRC1, ENSG00000267591, MAP3K7,
RHOJ, LOC100507250, MIF4GD-DT, ABCC6, SFMBT1, SCAMP2, ZSWIM9, ITPR1-DT, MAN2B1, FGFRL1, DHRS2, RIC8B, CD81, ENSG00000279322, CCDC181, PTPN21, ITIH1, KLHL4, RAB3A, GFPT2, PTK6, ENSG00000231468, AD000671.3, AC008572.1, AL162258.2,
LPAR3, PLIN2, MTMR2, MTNR1B, NHLRC2, LOC105376805, ENSG00000226536, PPIAP46, NME2, MARF1, BLTP3B-DT, MHENCR, KBTBD13, ABCD2, AC020900.1, TSLIG3B, FAM216A, GCFC2, MED24, AL162253.1, QDPR, MPPED1, CKAP2-DT, ENSG00000259424, MAP7-AS1,
F7, ID2-AS1, RNU6-398P, USP7-AS1, NPRL3, AC093248.1, PRODH2, TOLLIP-DT, TMPRSS12, ENSG00000279410, MIR3163, CNOT2, ADARB2, ENSG00000278778, LNX1, ENSG00000250039, SNAPC5, BORCS5, NEK1, TEX41, ENSG00000232542, CFAP70, NCKAP1, MEMO1P4, JAG1,
ZNF407-AS1, RN7SL448P, TUBB8P11, UBE2L6, LINC00506, BX470209.1, LOC100287808, LINC00871, LPO, IFT54, PTGS1, ENSG00000258982, PDSS1, DOCK7, LOC105374796, MIF, SERPING1, ENSG00000279613, CD101-AS1, IMPDH1, BLOC1S1, LILRA5, ENSG00000249406, MRPL16, SKIC8,
RNU6-993P, RPL37, ERICH6-AS1, LILRB4, PI16, ZNF761, HTR7P1, POLR3D, METTL2A, AC079942.1, TMEM184B, AC048387.1, RN7SL535P, CD6, UPK2, ATP13A1, CST3, ETV6, ENSG00000224311, ZNF252P, AC007100.1, AP004609.3, RNU7-27P, CENPE, ENSG00000279433,
HPN, DAB2IP, RASA4B, ENSG00000273189, UBE2Q2P2, KIAA0319, LINC02251, KIF18B, ENSG00000226804, WFDC3, SLC25A42, ENSG00000260239, TSPAN32, ENSG00000224366, PLCB3, ATP8B4-AS1, AL121906.1, MICAL1, RPH3AL, SNX14, RASSF1-AS1, ENSG00000225762, MAVS, STMN2, USP3-AS1,
ENSG00000268364, CCDC27, AC008543.5, AC012645.4, AKT1S1, AC040934.1, ENSG00000214289, ENSG00000248538, NDUFAF7, ENSG00000279310, RUSC1, LUC7L, ENSG00000213478, RNU4-39P, GFM2, AC079414.3, URAHP, GIMAP1, MTX1LP, AC026316.3, ABCA2, KRT18P29, UBXN8, ENSG00000225122, PARK7,
PPATP1, LINC01162, RCSD1, ERFL, ENSG00000261002, ENSG00000244286, TMC4, ZNF613, PDK2, OSR2, CLVS2, KLC1, PXMP4, ENSG00000225760, RNA5SP94, COMMD4, ATAD1, STK31, ABCC4, LOC101928565, ASB18, MARCHF6, ENSG00000282988, AL021878.2, ZFP28,
PAIP2, ACOT6, COX8CP1, PDP1, AL358072.1, ORM1, AC068675.1, VXN, SCD, RAB3C, AC017002.1, MORC4, WDR87, CHL1-AS1, PIK3CD-AS2, AF111169.3, MRPL37, EPG5, AL096814.1, MAP2K5-DT, MIR548F1, BCL2L2-PABPN1, AC022784.2, KIT, AC132872.1,
ENSG00000272269, CNBD2, KCNS1, AC092803.1, CDK10, SNORA21, IPO5, PSAT1, SETDB1, MIR4462, CHKB-DT, MICALL1, RFT1, ENSG00000261130, PLXNB3, UMODL1, NEBL, SH2B3, TSPO, MYPN, PI4KA, IGSF10, ENSG00000249116, ENSG00000280265, MON1A,
ENSG00000223745, KCNMA1, ENSG00000230555, ENSG00000224672, AC018653.3, ENSG00000115239, ENSG00000279756, AL392172.1, ENSG00000254906, PPP3CA, TAPBPL, LINC01697, EXOC3L4, MIR4698, TMEM263, DNASE1L1, AC001226.1, AL139161.1, HERC3, LOC100131496, CHRM3, LL0XNC01-250H12.3, NCOR2, ADAP1, LARGE2,
SECISBP2, ENSG00000253669, MAP2K5, ENSG00000242326, PRR5-ARHGAP8, FAM234B, SMARCA2, PTENP1, PRKCZ-DT, CD40, AC004156.1, TZMP1, TWIST2, RSRC1, ENSG00000260233, HOXB-AS3, ZNF627, ENSG00000258568, AC009511.2, SNX3, EXOSC5, TXLNGY, ENSG00000256276, BTBD3, CTNND1,
SBNO2, ZNF367, NAA25, BLOC1S5-TXNDC5, AC005632.3, ENSG00000063587, RAB35, SEPTIN11, LOC105370906, NFYA, FLT4, IFT20, RBMS2, GOSR2, CATIP, ENSG00000246560, MIR212, FAM185A, C12orf43, SIAE, ENSG00000266969, MBD2, LINC01929, AUP1, TRIO,
MIR124-1HG, GNAQ, ENSG00000267140, MLST8, SLC12A1, BBS9, MTND2P8, SPAAR, SAFB2, IRF9, HNMT, MCUR1, FAM178B, AC008957.3, IL27, MIR4519, ENSG00000271727, MTND1P15, FTCDNL1, LEFTY1, LINC02209, ENSG00000258655, RNVU1-14, SLC5A9, ESF1,
DUSP2, ENSG00000280571, WASH2P, TRPC7, GPR39, RNASEH2A, ENSG00000228261, ENSG00000263963, VWA8-AS1, RNA5SP274, AC025262.1, ENSG00000244479, ZNF879, AL023803.3, ACTN2, ENSG00000204003, SLC25A39, C5orf34, ENSG00000280239, ITPKA, GRIK3, SPATA2L, ENSG00000250938, RNU4ATAC, AC024267.5,
AC004706.1, MIR1915HG, RNU1-109P, ENSG00000214900, SARS2, GAS5, SFRP1, ZNF829, RMDN3, EFCAB13, ENSG00000232063, IGLC7, CHRDL1, LINC02279, KCNH5, RNU6-471P, RNA5SP114, ENSG00000226822, MEIS3P2, EMB, OAS2, SPRED3, NFE2, KLHL9, ENSG00000241622,
ENSG00000232789, ADCK2, CMTM8, SMCO2, FKBP7, ENSG00000226853, SLC31A2, TMEM106A, CPSF6, TCEAL9, ENSG00000233703, USP46-DT, LINC00652, NIPSNAP1, PDZRN3-AS1, SACS, AC003986.3, AC025766.1, FBXO31, LOC112268270, AC012442.2, LRP5L, NFKBIA, NUCKS1, ENSG00000273734,
PMF1-BGLAP, RNU6-794P, TLN2, ETFDH, ENSG00000255723, ZFPM2, FKRP, LGALS12, RN7SL1, ZBTB11-AS1, ZNF708, SPZ1, SNIP1, ENSG00000229388, ENSG00000253234, MPP1, USP6NL, KLHL21, RFNG, TIPARP, HAND2-AS1, ENSG00000268858, LRFN5, MGRN1, FZD8,
CUL5, CHSY3, TLR1, RPP14, AKR7A2, VAMP8, SHC4, CCT7, SLC25A5, NEDD4, ENSG00000228968, AC024619.2, PDPN, PCDHGB5, ENSG00000231585, SEPTIN7P2, AC091133.3, RN7SL719P, ENSG00000212743, PRKCH, CCDC124, GCC2, OTX2P2, CDK12, AC103843.1,
ANKRD55-AS1, TIMP4, SMO, XXYLT1-AS2, WDR5, AC007333.2, LOC105378066, ENSG00000266036, HAPLN3, DCLK2, GLCE, ASNS, ATPSCKMT, AC027343.1, ENSG00000237419, E4F1, ENSG00000270419, IGSF9, RNA5SP477, LOC100418888, GPRC5A, AP005432.1, VESTAR, AC104825.1, NXT1,
NRDC, RPL7AP26, SHE, MAGEF1, SLC8A1, MIR3913-1, KRABD5, OR1X1P, KISS1, RNU1-1, NTF3, TMCO2, AP2A1, MARCHF10-DT, CLSTN1, ZCCHC3, ZNF354A, CENPL, HENMT1, FLNC-AS1, TTC7B-AS1, ENSG00000272772, SEMA4C, LINC00327, SS18L1,
HAS2-AS1, AC096736.1, CFAP95-DT, TSHZ3, SPNS3, RN7SL160P, MPP3, MOB3B, OVCA2, ENSG00000234177, ENSG00000237193, ITSN2, UBE2Q2P12, PIP5K1C, ENSG00000229716, LINC02610, ENSG00000254765, LINC02458, ENSG00000223313, UBC, PCDHGB7, MTIF3, FGF2, P4HA1, AL031432.3,
ZNF600, SNORA12, ENSG00000279809, FHL1, MANF, FRMD8, ENSG00000280238, EFL1, LOC105369167, GPR137, PARP15, ENSG00000235051, RHCG, ENSG00000234379, ENSG00000269119, PRDX3, ENSG00000260774, ZNF660, CD109-AS1, IZUMO2, AC105105.1, ZRSR2, ACTA2, CYFIP1, LOC780529,
ZNF497, PPP1R35-AS1, ENSG00000279075, AC090607.5, CYGB, ENSG00000274086, MIR4714, RN7SL784P, LINC00661, LOC124907878, ZNF66, LCA5, CD37, AC010894.3, DEPDC1-AS1, HGD, LOC112268411, GTF2IP4, ENSG00000225642, ZNF703, KLHL24, AC009955.2, NDUFAF2P1, PEX3, AC020611.2,
ARMC7, MFSD1, AC073508.3, P4HTM, RPS21-DT, SDR42E1, AP1AR, ENSG00000259251, TPD52, AC145207.7, GMIP, ENSG00000217178, SEPTIN2, SV2A, NDUFA6, EI24, TRAIP, RNU6-10P, ENSG00000233870, ROBO4, AL360268.1, LINC01990, HIGD2A, COL1A2, NOTUM,
PLEKHH1, COL5A3, LINC01726, LOC730338, LINC01499, GABRE, ENSG00000223804, SNHG31, INKA2-AS1, ENSG00000244573, STAG2, TMCO1, SRP72, AL022315.1, ZNF607, ENSG00000281881, ABCB9, GADD45B, FAM151A, RNU7-149P, AC104985.1, CDC42EP3, ENSG00000278911, SLC34A2, ICE2,
RAE1, MGA, ZDHHC15, B4GALT5, CLK1, ZNF528-AS1, CCDC184, ENSG00000253712, SLC5A6, CLCF1, TOMM34, TOR4A, ENSG00000268061, RBM27-POU4F3, RNPC3, LINC02716, ZNF385A, TRBV5-5, AC027682.6, CLN8-AS1, CALB1, CHMP2B, FASTK, SVIL, LOC105373974,
EHBP1L1, PKMP3, ENSG00000279620, STUM, GDF9, ENSG00000265818, PPP1R13B-DT, PSME4, DNAJB12, SCRT1, AL355376.1, ENSG00000253445, CTDSPL2, HOMER2, HOXD11, CLXN, BISPR, STEAP2-AS1, AADACP1, RNVU1-22, ELF4, APIP, DYNLL1, ENSG00000263503, MIX23,
TRRAP, VPS4B, H3P3, ENSG00000272639, UBE4A, SETD1A, ETHE1, AMMECR1L, SRP14-DT, NWD1, ENSG00000199730, MAGOHB, ENSG00000267881, IQCM, CYBC1, AFTPH, NPPA, CSRP1-AS1, ENSG00000264443, LINC01360, ANXA3, C1orf159, GLYCTK, ENSG00000260742, ENSG00000278180,
EPCIP-AS1, FAM114A2, EPC2, MIR4488, A4GALT, HINT1, CASP9, MDGA1, CBFA2T3, ENSG00000255125, USP53, RAB4B, TMEM278, POM121L2, AC087280.2, CRLS1, SNORA80A, AC099550.1, MTMR6, LOC124902079, UBTF, SMAD3, SLC31A1, AC092944.1, MCM8-AS1,
ATP13A2, AC044849.1, PRCC, NKX3-2, LIMK2, ENSG00000253125, ENSG00000256372, AKR1B1, SYNPO, ENSG00000233806, SLC71A3P, TEX264, ENSG00000249898, MMACHC, ENSG00000225850, TESK1, PPP2R1A, AC104534.1, STING1, ENSG00000230091, XPOT, AC009163.7, CSRP2, LINC02828, KATNAL1,
BCAS4, S100PBP, ADRA1A, GBF1, ENSG00000260249, TMEM131, ENSG00000229140, ZNF28, LOC101927143, GACAT2, AC004233.2, JPH4, AC108462.1, DOK4, PFKFB3-AS1, ERBIN, ENSG00000230201, AC016831.1, ZNF436, NAA50, NUCB2, ASB16, BABAM1, PGR, ZNF569,
TMLHE, LINC01348, RPL21P43, ZNF789, ZNF611, ENSG00000226200, UGT2B7, ENSG00000254286, SYN3, CLCN7, ENSG00000225585, KCNH4, CTNNA2, SLC38A1, POC1A, KDM4C, LRRC8B, ENSG00000258101, ENSG00000254348, TMEM14B-DT, EGLN2, ESCO1, COBL, STX5, MIEF2,
MAPRE3-AS1, AC007861.2, RNU5F-7P, ENSG00000274702, MIR4684, PPP4R1, SERTAD2, TPR, ANPEP, PPM1K-DT, PLXDC1, ENSG00000271380, AL353622.2, AC007036.2, RN7SL822P, ENSG00000253380, RN7SL766P, IST1, MIR375, AC079906.1, ESPNL, AL627230.4, CFAP53, AL022313.2, MIR129-2,
CPB1, TNK1, ENSG00000281883, ZC3H13, AC011726.2, AC233976.1, MTO1, LMNB2, FBXO42, RIBC2, C17orf58, ARMC5, ENSG00000267360, ENSG00000253882, MFAP2, ENSG00000232599, ETV7, AL358790.1, SLC40A1, RAD9A, DESI2, ENSG00000229511, ENSG00000250666, ENSG00000257545, INMT,
GET1, L3MBTL2, HES6, AC002347.2, HPS6, ENSG00000226875, ZNF525, RAB3IL1, ENSG00000225864, SELENOI, KCNH1, ENSG00000255401, LOC124905119, ENSG00000242444, MIR4703, ENSG00000241721, NAPB, METTL22, TK1, TRGV9, HDAC7, F2RL3, CYP4F33P, ANKRD13C-DT, GFRA2,
ENSG00000278863, VPS51P1, FXYD6-AS1, LINC02025, CCNH, ANP32A, FALEC, RNU4-2, MFSD8, RAC1, AL355607.1, OSER1, ENSG00000180803, LSP1, ARLN, GSDMD, ZNF747-DT, TMEM132D-AS1, ENSG00000279015, GCM2, CLN8, TCP10L, AK6, AP001469.1, ZNF512B,
TINCR, CD82, ATP5MGP3, TXLNB, AC009063.3, AC103952.1, CALM3, FAM86JP, SPART, HSBP1, ENSG00000228956, ENSG00000249692, TMEM119, ENSG00000269637, DHX35, AC108134.2, GAREM1, ZNF543, RRP15, ATP6V0E1P1, RAP1A, ENSG00000253917, KSR2, BTBD8, MIB2,
SNHG20, SLC11A1, RAB23, AC004584.3, CAMK2B, ARHGAP21, YTHDF3, UNC93B1, TTL, CAAP1, H2BC9, RNA5SP95, CDV3, CCDC107, CFAP20, LINC00705, PRX, MPZL3, CBR3, ENSG00000232118, INO80E, TRBV8-1, CHAT, CARTPT, INTU,
H2BC17, LINC01228, MIR4756, LOC646548, GPR132, AC092119.3, MYO1B-AS1, GNB3, CEBPA-DT, RPSAP11, ENSG00000259843, CASK, UQCC1, THPO, AL137027.1, ENSG00000262560, ANKRD18B, UBE2M, TRBV29OR9-2, DYNLT1, ENSG00000253623, DUSP6, THAP9, DENND2A, PHLDA3,
FARSA-AS1, MYOD1, TSHZ1, EPHX3, SYNDIG1, ENSG00000258504, AL136301.1, MRPL22, DNAH9, PDIA3, HDAC3, MED28, LOC124904242, AC084262.1, DCAF16, AL359182.1, ENSG00000259522, EMC8, ENSG00000261220, IDH3G, FAM114A1, MIR5571, ENSG00000243479, LCN8, PURB,
SHISA7, ENSG00000250600, LYPD6B, B3GALT5-AS1, DIAPH1, MAPK1, NEMP1, GPRC5C, AC120498.2, AC008406.3, PROCR, AL020996.1, TBL3, GTF2IRD1, SH3RF3, SYK, ENSG00000274717, OBSCN, CD34, PRSS35, GIMAP5, CA7, AC084346.1, FSD1, ENSG00000215184,
LOC100419928, ENSG00000277413, INTS5, ENSG00000264545, SH2D2A, ZNF550, VAMP1, GCA, DAPK3, PHGDH, ENSG00000259827, LOC124902752, RNU6-1099P, TCF7L1, IGFBPL1, RN7SKP241, PRICKLE3, LINC01427, MIR4432, ZFYVE19, SVIP, PRDM8, MOGAT3, ENTREP2, ADGRF4,
DUSP5, SERPINA7, SMAD7, FAM87B, SMC4, SRR, ENSG00000269763, PHF24, PNPLA2, SIRPB1, CDC14B, NR1I2, RFX8, HMMR, ZNF555, ENSG00000279752, POPDC2, USP8, LOC100419700, PABIR3, EPHB1, TATDN1, ENSG00000258941, ENSG00000272274, ATRN,
ENSG00000253889, ENSG00000254635, XKR4, PSG3, RFX3, LOC100506235, AC092675.1, POLR2G, PLPBP, IHO1, MIR4482, ENSG00000254027, KCNA2, FLVCR1, ENSG00000279362, GLDN, LOC105370670, ENSG00000279423, ENTPD4, ABCA4, LINC01504, PDE2A, RPL21P17, GDF2, CMPK1,
ZSCAN12, ALKAL2, ENSG00000244301, RNA5SP493, RPLP2, MAN1A2, ZBTB49, RASGRP2, PGPEP1, ARHGAP42, HCN1, DPYSL3, RNA5SP475, LY6H, USF1, RILPL1, NQO1-DT, AL606760.2, NADSYN1, PPP6R2, CTBS, SDHD, TMEM41A, HDHD3, SSPN-AS1,
MAP9, CYP7A1, MIR6080, JPT1, CEACAM21, CD79B, AC003092.1, FBXL15, FAM220A, FADS2, ENSG00000226074, RRAGC, ENSG00000256164, TBC1D13, IGKJ1, AL049651.2, ERCC6L2-AS1, COPA, ENSG00000235308, WDR27, LINC01888, ENSG00000259319, TBC1D10C, ITGB8-AS1, UBE2N,
ENSG00000279768, DNAAF2, PPM1L, HES5, ENSG00000224555, AP005131.7, ENSG00000259775, POPDC1-AS1, CEP19, DPP6, ABTB2, EMC4, MRPS28, ENSG00000259098, ENSG00000262651, RN7SL300P, STYK1, ENSG00000228702, LPAR1, SNRPD3, TMEM161A, RNU6-143P, CCT2, ICAM5, CORO6,
MT-CO2, RASGRP1, ENSG00000231801, RPLP0P2, CAMKK2, AC005261.2, SNRNP35, L1TD1, SUGT1P3, MAP3K8, RBM47, ENSG00000254333, S100A1, PRLHR, SNORD100, SPAG4, ARL2BPP10, VMP1, DDX21, THBS1, AC004471.2, LINC02361, KCTD16, CHM, RPL26L1-AS1,
ENSG00000248803, AC107373.2, ENSG00000231653, PNN-AS1, NDUFA8P1, SNX6, JUNB, TBX10, MIGA2, ENSG00000255365, AC010333.1, DMAC2, PARD3B, VPS51, ERG, AC022509.4, CP, ENSG00000224579, PPARGC1B, NELFCD, POP1, SPART-AS1, SF3A2, VHL, AC006483.2,
CABYR, AC131235.3, AL592494.1, ENSG00000278860, SLC26A4, CLEC3B, NF1, USP30, FMO1, HTR4, LINC01485, Y_RNA, FUS, ENSG00000212978, ENSG00000228506, AC100781.1, PIK3R3, RNF122, ENSG00000256030, EBF3, AL162311.3, GPR158, PANX1, AAR2, RGSL1,
LARP1B, ENSG00000267740, EPB41L1, FABP3, FAM24B, MNAT1, LOXL4, AC022966.1, DGCR6L, AL357078.1, GPR148, AL022724.2, LINC02272, FAM237A, COQ2, SIRT6, NAMPT, COSMOC, ERLIN1, ENSG00000235497, AC024603.1, C11orf58, ENSG00000279744, LOC124900402, PXT1,
STXBP2, ABHD16B, CCNYL2, ENSG00000280778, MZB1, ACTC1, GLRA2, EIF4EBP2, PCDH12, FLYWCH2, DDX39B-AS1, ENSG00000271587, ENSG00000254244, AL121583.1, SIM2, ENSG00000249112, EEF1AKMT3, ASPNAT, LINC01535, NHLRC3, ENSG00000130703, MMP12P1, GGPS1, ENSG00000227133, SLA,
AC093766.1, CAMTA2, CLDN3, N4BP2, COX6A1, FGF12, AL356309.2, RNASEH1-DT, SNORD12C, ENSG00000279732, NSG1, STRN, B4GAT1, CLPS, NUDT16L1, TMEM63B, ENSG00000226644, LARS2, ENSG00000270798, ENSG00000279713, FAM47E, KLK8, TSSC4, ENSG00000273571, KLF13,
AC016590.3, CCN3, RPSAP22, ENSG00000246982, URM1, SEC24C, MAPT, FERD3L, RNA5S12, HBD, RET, LYNX1, SARDH, PKHD1, SPMIP2, DAZAP1, AL445237.1, PSME3, MUC5B, SOX13, IPO9, ENSG00000249152, THBS3-AS1, NXT2, GOLT1A,
TNNT1, CDK8, USP46, HISLA, LINC01829, NDUFS5, KIAA0513, CCDC175, PPIL3, AC096736.3, TMX1, TRAJ22, GABRA6, RPA2, COX6B1P7, BBS12, TNFRSF10D, ARHGAP45, RNF39, SCAT2, ENSG00000279264, ANO10, MIR5188, CCNB3, ENSG00000229948,
SERF2, LOC100287148, ENSG00000273259, MPDU1, CIAO3, MOK, CAPN15, MIR4757, NUDT18, ENSG00000248184, ENSG00000233396, AC005779.2, ENSG00000279282, ARGLU1, DDC, HEATR1, LRRCC1, REPIN1, NKAIN1, RN7SL104P, MAP3K15, ELAVL1, CERS1, AC008982.2, ZNF717,
DPH3, STK33, AP006287.2, LOC100287792, SIL1, GNRHR2, KLHL8, KCNT1, G3BP1, PRTN3, ENSG00000279876, MOCS2, KIAA2013, ENSG00000232874, ENSG00000235237, ZC3H15, TNRC6A, U7, C10orf67, ENSG00000178882, WIF1, DEPDC1B, ENSG00000280281, LOC124903037, LOC100419073,
POLQ, ENSG00000279748, OR51E1, ENSG00000213204, EYS, DMXL2, AL360182.2, GCSAM, LOC730098, ENSG00000232605, AL031428.1, LYSET, SNORD55, ATP4A, HAL, RPL23AP7, ENSG00000236094, ADH1C, MMP10, TMBIM6, AL034376.2, PLBD2, REV1, AC009803.3, MTUS1-DT,
HPCA, ENSG00000271253, ENSG00000255439, ZNF749, ICAM1, CSDE1, SYNPO2L, RADIL, MIR642A, CAPS2, PAICS, IGLV3-21, ENSG00000283233, DNAI7, LPAR4, RN7SL635P, NECTIN1-AS1, CAPZB, STON1-GTF2A1L, KATNAL2, TM9SF3, RPL12P3, KRTAP4-7, DONSON, CNTD1,
FKBP1A, FAM217B, BICRAL, RWDD4, ENSG00000205622, PANK1-AS1, ARL2-SNX15, EIF1B, GNS, ENSG00000272663, ENSG00000268133, LENG9, LINC02751, ENSG00000227638, YIPF5, AL590068.2, STMND1, DUSP19, RNU6-575P, ENSG00000213735, CPB2-AS1, ARL3, AC129492.2, SUPT7L, LOC124904671,
MELK, RER1, ENSG00000250771, ENSG00000282996, MMP26, PPIAP30, IL36G, NKAIN4, LMOD1, GGT1, LOC100421141, LINC02266, MIR206, METTL15, SHH, SEZ6, DDHD1-DT, EIF2B5, KCNA1, KLK13, MCOLN1, SOAT1, XKR6, AC243960.1, CIMIP5,
LINC01276, PRMT2IP, ARF3, NIFK, AL035425.4, ENSG00000225259, DNAJB14, RBM25, AC099063.1, AL035691.1, MAGEA4, EVC2, ENSG00000279048, ENSG00000270484, NDUFB9, YTHDC1, POLR2H, UBQLN2, COL5A1, LINC02763, SFRP5, PPY, RP9, MEP1B, LOC102724849,
AC010320.1, ENSG00000233190, AL596087.3, ENSG00000272967, CFAP69P1, SNAPC4, CHST12, ADGRE5, RNU6-881P, AC007991.3, RIGI, EP300, CASC11, SYVN1, SCAI, FOXD3, TFPI, PGLYRP1, ADAMTS14, TPTE2-AS1, FBXO7, ENSG00000203546, TMEM256P2, KLHL36, AL392086.1,
ELOF1, H2AC13, TOM1, RFXAP, ENSG00000200895, RAPSN, ENSG00000244560, LINC00528, LOC100129434, TACR2, ENSG00000275915, LZTS1-AS1, RNU5E-1, SEPTIN7, POMGNT1, LINC01152, ENSG00000226652, YWHAEP7, WARS1, LOC105372244, ENSG00000279476, MCRS1, RPL27AP4, ZNF8-DT, IGHV3-50,
ENSG00000282933, DNTTIP2, ENSG00000272897, KPNA6, AC027808.2, OR1AB1P, KLK2, DCD, PLA2G4D, SCAP, ELOCP22, RPL10P12, CCDC92, TOGARAM1, AC011462.2, EBAG9, DNAJA4, DNAJC19, USP14, ENSG00000273658, PPRC1, ENSG00000225507, STK11, AC017076.1, CLASP1,
DHRS7B, RTP1, ENSG00000265015, TPGS2, BRAF, SLC20A1, ENSG00000234282, ENSG00000260702, MMP16, AL138918.1, LMO4, KCND2, C2orf42, PLD5, LOC124900285, HSD17B1P1, MAGEA8, AC006511.4, NUP42, IL33R, LOC105369187, UBAP2, GGTA1, ZNF318, ENSG00000215464,
AC007029.1, SNORA9, AEBP1, SOD3, AC147651.3, PUS1, ENSG00000235021, GATC, INPP5D, EPHX4, AC104458.1, WFDC11, AL359532.1, CASP3, LOC124902769, GMNC, SPSB3, ENSG00000261459, NDUFS7, LOC124900562, ENSG00000228121, CCDC180, BEST4, ZDHHC4, YIPF1,
VMA12, POFUT4, AC074194.1, ZNF853, SKAP2, CRADD, CLEC4C, NIP7, ASH1L, IL20, SSH1, ARL14EPP1, PIAS1, HAUS6, WAPL, LOC100422188, LOC729732, ARAP2, CTBP1, GPC1-AS1, ENSG00000239445, AL606491.1, FAM240B, ELOC, ENSG00000258290,
ENSG00000270393, CCDC159, RNU4-89P, ENSG00000223749, IGF1, RNU6-160P, ADRA1D, EMX2OS, SEL1L2, ENSG00000231584, MACC1, ENSG00000258539, TMEM117, SSPOP, TFE3, AC025575.2, TTBK2, KIAA1328, ZNF79, MARK2P13, LINC01398, SEC22A, LOC101928335, NFKBIB, LOC124900228,
PTCD1, L3HYPDH, HAVCR2, MARVELD1, FXYD4, AC008555.3, MRFAP1L2, LINC02596, ENSG00000228174, MIR4252, USP15, MIR378A, ERC1, BCL6B, MIR548AI, SPATA7, ADORA1, ACBD3, JPX, ENSG00000260669, RWDD1, IL32, SLC6A4, ENSG00000215110, PRRT1,
FOXM1, BOK, PNMT, FCF1, ARL4D, ENSG00000275294, AL133304.3, FANCG, RPGRIP1L, LINC00680, LINC01293, ENSG00000196951, OPN3, AC007405.2, FGFR2, ENSG00000282989, ENSG00000229498, ROM1, ENSG00000226595, MIR4783, SLC25A46, AHSA2P, LYRM4, PCNX4-DT, ARMCX3,
ENSG00000279576, RPS7, PLAC9, ENSG00000266929, CCDC8, TMEM255A, MEAF6, INO80C, RN7SKP113, CDH26, METTL9, ANKRD34A, ASXL1, RLN3, ITFG1, RCC1L, FHL3, AF213884.3, PLEKHM1P1, AL033528.2, AC008655.1, PRR3, NUP188, MMP14, ROBO2,
CLNK, SINHCAF, AC005046.1, ENSG00000255513, LOC124900446, ENSG00000125695, UBE2Q2P1, PRDM11, NDUFA8, CASP10, ENSG00000268892, PMM1, TBX15, ENSG00000231967, KRT18P24, GRXCR2, CCNO, ENSG00000257839, CEP192, TLE6, SYNC, ENSG00000259155, ENSG00000212555, LINC02729, AC108058.1,
AC023347.1, H3P1, UFL1, MIR4660, LINC03062, ACOX2, PLEKHO2, ENSG00000257512, DENND1C, RNF157-AS1, TMEM101, SNORD51, CXCL3, ARRDC3, LMF1, CDHR2, LOC101927702, TBX5, ENSG00000249920, HOOK2, ZNF229, SUCLG1, RHOT1, AC006116.10, PPME1,
DUX4L26, PIDD1, DPH6-DT, ZNF764, DUX4L37, ITPRIPL2, ZNF681, ENSG00000279266, COL8A2, ARK2N, SNX27, ETV3L, VGLL2, PFDN1, PRKG1-AS1, CYB5R4, CTSS, THAP7, MIR342, PSMD1, AL713866.1, TLE2, ENSG00000253866, C6orf120, PPP1R3C,
AC087752.3, MECP2, DEDD2, SMIM29-AS1, ARMCX5, MIR3920, ENSG00000260219, SETD3, STARD10, NDUFC2-KCTD14, ENSG00000237990, USP47, PROKR1, ZNF750, TGFBR2, CPNE1, PIP4K2B, AL355803.1, LOC102723701, AC007950.2, PELATON, ANKMY1, ENSG00000274949, DCAF12L2, ENSG00000281501,
ENSG00000238254, ARHGEF19, ENSG00000230216, MTND1P8, COMMD6, AC022001.2, AC069148.1, H3C12, ZNF114, ENSG00000259609, ENSG00000266997, AL031848.2, SLC2A13, RNASE9, MPI, ZNF491, EHD4, PDE1C, ENSG00000279799, TMEM134, VTRNA1-1, CSF1, EDN1, ENSG00000203441, FRMD6,
NDUFAB1, HDGFL3, ENSG00000278918, CCDC91, SVBP, PLAAT3, AL691420.1, ITGB3, ENSG00000235494, DLGAP1-AS6, ENSG00000237797, ENSG00000259579, TCTN2, PRKAR2B, BCAS3, ENSG00000253688, AC005901.1, SEC63P2, APOD, MTHFR, CRYBA2, ENSG00000224669, GPRIN3, TMA7B, MACC1-OT1,
DNAI1, OR2P1P, TOP6BL, SERPINB5, ENSG00000269139, STKLD1, AC007601.2, AL807757.1, AOC3, MIR3621, ENSG00000204055, TSC2, AC015468.3, FSD2, TIGAR, VEZT, LINC00869, RPS17, ADCK5, ENSG00000224367, RPL36P12, AC093283.1, BMP3, PDE4D-AS1, ENSG00000279096,
ENSG00000259709, PKM, ZNF689, AC104623.1, ITGB1BP1, SYNGR2, PTPRB, CDRT4, TBKBP1, ITGB5, ENSG00000273724, USP33, SLC7A3, ENSG00000251437, LOC646012, MTA1, HOXB7, ENSG00000225813, ENSG00000227644, ENSG00000226419, NUB1, SRPRB, ENSG00000235121, SDHAF2, SLC32A1,
AQP4, SYNPR, UXT-AS1, ENSG00000262810, TRHDE, MIR23B, CTNS, MCTP1, CBLL1, CLDND1-AS1, LACTB2-AS1, NHP2, ENSG00000248725, LINC01356, AL109954.2, SLC35G2, ENSG00000260658, TEKTL1, AC104237.3, DMC1, NOP53-AS1, LOC124900399, HLCS, ERP44, ENSG00000226976,
SHFL, SAA4, TTC28-AS1, WAC, MAP3K12, MTFR1L, NPPA-AS1, FAM240C, UBE2D4, CASC18, HIST1H3B, POLE3, ENSG00000280371, CHRM4, LOC105379342, BORA, ENSG00000267750, ENSG00000228703, INTS6, DET1, ENSG00000258074, ZDHHC1, PTGES3P5, RETREG1, NGLY1,
EP400P1, ENSG00000244513, SELENBP1, AC096921.2, AL162386.2, ENSG00000225670, CCDC78, ECI2, C12orf60, S1PR4, OSTF1, ENSG00000230914, AC079790.1, FBRSL1, PRDM8-AS1, AC023051.1, CCNJL, ENSG00000217801, GZMK, ENSG00000236327, SLC7A5P1, PIK3C2A, JOSD1, MARCHF10-AS1, ENSG00000227836,
ENSG00000256720, AC022762.2, DYNC1I1, PWWP2A, TMEM274P, PAXIP1, BCCIP, LTB4R, TRAV10, MIR4736, TTLL10, AP001172.2, KY, TRBV30, APOL4, LIG1, NOXO1, LOC105379109, ITGB4, SLC25A35, MIR6735, ENSG00000272407, GPR4, PCMT1, ZSWIM5,
DTNB, CDCP2, LOC124909376, LINC00885, COL9A1, NCBP2-AS1, MAGEC1, AP002807.1, AC023509.3, AC010997.3, ADCY2, ENSG00000214283, RAP2C, SHB, METTL13, TNS3, HSDL1, CFAP298, NLRP12, AC100801.1, MIR5093, FECH, GNAT1, CT75, GVQW3,
GOLGA7B-DT, MTMR10, ENSG00000226659, TRIM16L, AQP1, STK32A, ENSG00000271991, RNY1P1, POLR3G, COL6A3, RAB10, GRAMD2A, AKAP8, TXNRD2, RNU6-287P, ENSG00000259088, ENSG00000189089, AC106799.1, ZFHX3-AS1, NUP58, MOB4, ZBTB3, ENSG00000256632, IGLVV-58, GNLY,
BEX2, KLHDC8A, TNFAIP8, GPR52, ENSG00000263709, PARP3, NR0B1, STPG1, CLDN14, AC073127.1, CTIF, AL355075.4, TMPRSS11D, DMRT1, ENSG00000270282, CRYGS, INTS13, RECK, ENSG00000278897, NCAPD2, ZC3H11A, ENSG00000228430, AC004223.2, CPZ, MINK1,
ENSG00000218073, KCTD20, RNU5D-2P, ENSG00000213560, SDCBP, RAP1GAP2-AS1, HNF4G, B3GALT9, SUPT16H, MARVELD3, AL121890.5, TXNDC11, RNF20, MATN3, SPC24, ZNF121, RPL7AP4, AL391834.2, PLEKHA3, RPP21, JAK1, COG8, TRAT1, ENSG00000272502, TM9SF2,
MTG1, LOC101927164, ACYP2, ATG2B, DDX42, KCNA5, GMEB2, F2RL1, PRXL2C, ACAD11, ALKBH7, SNX13, ISCUP1, HNF4A, TMEM71, SETD6, ENSG00000269546, AC092681.3, MDS2, AC009133.4, USP38-DT, COX20, MIR301B, ENSG00000274269, ARHGEF1,
BLVRB, AC005342.1, AC090286.1, WDR33, CARD11, NSD2, ENSG00000263917, ENSG00000213959, ENSG00000249262, NIPAL1, AC026355.3, SLC60A2, BAP1, AC073046.1, KCNJ13, COL9A2, MIR1273C, AC079949.2, ZG16B, KHDRBS2, AC025370.1, BAHD1, SERPINB6, RPS18P3, ERBB3,
RNU6-757P, ISX, SMC2, ATP12A, ENSG00000280247, ENSG00000250319, LINC02042, ENSG00000279742, GPX7, SLC38A2-AS1, RALBP1, TMEM169, LMX1B-DT, MBD5, ENSG00000257570, CFAP418-AS1, CHAMP1, TEX53, ANKRD39, SF3B6, ZNF155, CCDC171, KLK10, MGST3, DEFB116,
NECAB3, ENSG00000279029, ENSG00000232474, NPTX1, SLC22A15, LOC124904072, CCDC137, UBE2V2, MAPK9-DT, LAGE3, LOC100129344, CAT, DNLZ, ENSG00000275948, NCOR1, GALT, PAX3, ACSL3, ANAPC16, ENSG00000214145, TERB2, ZNF662, AC067930.1, ENSG00000282381, CSTF3-DT
